Organism: Drosophila melanogaster
Source: Gene Ontology annotations
Aspect: biological process
Evidence codes: IBA biological aspect of ancestor; IEA electronic annotation; IMP mutant phenotype; ISS sequence or structural similarity

Genes annotated directly (4):
- ana3 (anastral spindle 3): involved in, IEA
- Bug22 (Basal body up regulated gene 22): involved in, IMP PMID:24414207
- CG7886 (uncharacterized protein): involved in, ISS; IBA
- rempA (reduced mechanoreceptor potential A): involved in, IEA

Genes annotated directly: involved in, IBA (7):
CG13972, CG3062, CG32668, CG42557, CG7352, frtz, Kap3

Further genes annotated to more specific terms (180):
alphaTub84D, ana1, ana2, Arl6, asl, atk, B9d1, B9d2, BBIP1, BBS1, BBS4, BBS5, BBS8, BBS9, btv, bug, Cby, Cc2d2a, Ccdc114, CCDC151, Ccdc39, Cdc14, Cep135, Cep290, Cep89,
CG10068, CG10137, CG10510, CG10839, CG10859, CG10874, CG10958, CG1113, CG11760, CG12395, CG13032, CG13074, CG13202, CG13251, CG13502, CG13693, CG13855, CG13999, CG14013, CG14017, CG14020, CG14186, CG14339, CG14367, CG14551,
CG15498, CG15701, CG1571, CG15923, CG16719, CG16896, CG17118, CG17450, CG17687, CG30259, CG30268, CG30275, CG3085, CG32819, CG32820, CG34107, CG34133, CG34297, CG34457, CG3528, CG3769, CG42366, CG42699, CG4681, CG4712,
CG4714, CG4970, CG4975, CG5614, CG6191, CG6614, CG6652, CG6664, CG6980, CG7568, CG8138, CG9313, Cluap1, cos, Cp110, Dhc1, Dhc36C, Dhc62B, Dhc98D, dila, Dlish, Dnaaf3, Dnaaf4, Dnaaf5, Dnaaf6,
Dnah3, Dnai2, Dnali1, dnd, dtr, DZIP1, Efa6, Efhc1.2, Erk7, Fam92, Fmr1, fu, fy, Gas8, Gorab, hmw, IFT20, IFT43, IFT46, IFT52, IFT54, IFT57, in, kl-2, kl-3,
Klp10A, Klp59C, Klp59D, Klp64D, Klp68D, l(2)41Ab, LRR, Mks1, mmm, Mst84Da, Mst84Db, Mst84Dc, Mst84Dd, nompB, Nop17l, nsr, ODA-Dnal1, orb2, Oseg1, Oseg2, Oseg4, Oseg5, Oseg6, Past1, Poc1,
Rab23, Rilpl, Root, Rsbp15, Rsph1, Rsph3, Rsph4a, Rsph9, SAK, Sas-4, Sas-6, shot, Spag1, tctn, Tektin-A, Tektin-C, tilB, TMEM216, tous, Ttc26, Ttc30, TTLL1A, TTLL1B, TTLL3A, TTLL3B,
twy, unc, unc-119, yuri, Zmynd10

GO term: cilium organization
A process that is carried out at the cellular level which results in the assembly, arrangement of constituent parts, or disassembly of a cilium, a specialized eukaryotic organelle that consists of a filiform extrusion of the cell surface. Each cilium is bounded by an extrusion of the cytoplasmic membrane, and contains a regular longitudinal array of microtubules, anchored basally in a centriole.
Identifier: GO:0044782
Synonyms: microtubule-based flagellum organization
Parent terms: is a organelle organization; is a plasma membrane bounded cell projection organization
Child terms with annotated genes: ciliary basal body organization (9); intraciliary transport (26); cilium assembly (173)
